# TG-100435

Organism: Homo sapiens
Source: Probes & Drugs

Targets (13):
- CYP2D6 (cytochrome P450 family 2 subfamily D member 6 (gene/pseudogene)): biochemical pActivity 4.48
- EPHB4 (EPH receptor B4): biochemical pActivity 7.3
- YES1 (YES proto-oncogene 1, Src family tyrosine kinase): biochemical pActivity 7.99
- SRC (SRC proto-oncogene, non-receptor tyrosine kinase): biochemical pActivity 7.96
- RET (ret proto-oncogene): biochemical pActivity 6.39
- KDR (kinase insert domain receptor): biochemical pActivity 6.5
- LYN (LYN proto-oncogene, Src family tyrosine kinase): biochemical pActivity 7.59
- ABL1 (ABL proto-oncogene 1, non-receptor tyrosine kinase): biochemical pActivity 7.7
- CYP2C19 (cytochrome P450 family 2 subfamily C member 19): biochemical pActivity 4.92
- PDGFRB (platelet derived growth factor receptor beta): biochemical pActivity 7.82
- FGFR2 (fibroblast growth factor receptor 2): biochemical pActivity 6.31
- CYP3A4 (cytochrome P450 family 3 subfamily A member 4): biochemical pActivity 4.21
- LCK (LCK proto-oncogene, Src family tyrosine kinase): biochemical pActivity 7.53
